response to L-leucine
Escherichia coli K-12, Gene Ontology annotations

Any process that results in a change in state or activity of a cell or an organism (in terms of movement, secretion, enzyme production, gene expression, etc.) as a result of a L-leucine stimulus.

Identifier: GO:0043201
Parent terms: is a response to amino acid; is a response to nitrogen compound; is a response to oxygen-containing compound
Aspect: biological process
Evidence codes: IBA biological aspect of ancestor; IMP mutant phenotype

Genes annotated directly (1):
- lrp (DNA-binding transcriptional dual regulator Lrp): acts upstream of or within, IMP PMID:12054800; IMP PMID:1346534 | involved in, IBA
